# regulation of signal transduction

Organism: Homo sapiens
Source: Gene Ontology annotations
Aspect: biological process
Further genes annotated only to more specific terms: 2979
Evidence codes: IBA biological aspect of ancestor; IDA direct assay; IEA electronic annotation; IMP mutant phenotype; ISS sequence or structural similarity; NAS non-traceable author statement

Any process that modulates the frequency, rate or extent of signal transduction.

Genes annotated directly (16):
- CCNK (cyclin K): involved in, IDA PMID:26748711
- CDC42SE2 (CDC42 small effector 2): involved in, IDA PMID:10816584
- CDK13 (cyclin dependent kinase 13): involved in, IDA PMID:26748711
- CRIPTO (cripto, EGF-CFC family member): involved in, IDA PMID:12649175
- CRK (CRK proto-oncogene, adaptor protein): involved in, IDA PMID:17515907
- GLRX2 (glutaredoxin 2): involved in, NAS PMID:11297543
- GNAS (GNAS complex locus): involved in, IMP PMID:12719376
- MGLL (monoglyceride lipase): involved in, ISS
- MTCH1 (mitochondrial carrier 1): involved in, NAS PMID:10551805
- NCLN (nicalin): involved in, IEA; IBA
- NUP62 (nucleoporin 62): involved in, NAS PMID:8702753
- PTPN1 (protein tyrosine phosphatase non-receptor type 1): involved in, IMP PMID:21135139
- SOCS2 (suppressor of cytokine signaling 2): involved in, NAS PMID:9727029
- TSPYL2 (TSPY like 2): involved in, NAS PMID:11395479
- UGCG (UDP-glucose ceramide glucosyltransferase): involved in, ISS; IEA
- YWHAG (tyrosine 3-monooxygenase/tryptophan 5-monooxygenase activation protein gamma): involved in, NAS PMID:10433554; NAS PMID:10486217

Genes annotated directly: involved in, IEA (49):
- CD3E (CD3 epsilon subunit of T-cell receptor complex)
- CNKSR2 (connector enhancer of kinase suppressor of Ras 2)
- CNKSR3 (CNKSR family member 3)
- CSF2 (colony stimulating factor 2)
- DAND5 (DAN domain BMP antagonist family member 5)
- ERFE (erythroferrone)
- FAF1 (Fas associated factor 1)
- FAIM (Fas apoptotic inhibitory molecule)
- GPC1 (glypican 1)
- GPC2 (glypican 2)
- GPC3 (glypican 3)
- GPC4 (glypican 4)
- GPC5 (glypican 5)
- GPC6 (glypican 6)
- HIC1 (HIC ZBTB transcriptional repressor 1)
- HIF1AN (hypoxia inducible factor 1 subunit alpha inhibitor)
- HTT (huntingtin)
- IGBP1 (immunoglobulin binding protein 1)
- IGBP1C (IGBP1 family member C)
- ITGA3 (integrin subunit alpha 3)
- ITGB1BP1 (integrin subunit beta 1 binding protein 1)
- LCMT1 (leucine carboxyl methyltransferase 1)
- LRRIQ1 (leucine rich repeats and IQ motif containing 1)
- NKX3-1 (NK3 homeobox 1)
- NLK (nemo like kinase)
- PHIP (PHIP subunit of CUL4-Ring ligase complex)
- PINK1 (PTEN induced kinase 1)
- PIP5KL1 (phosphatidylinositol-4-phosphate 5-kinase like 1)
- PPP1R2 (protein phosphatase 1 regulatory inhibitor subunit 2)
- PPP1R2B (PPP1R2 family member B)
- PPP1R2C (PPP1R2 family member C)
- PPP1R2P1 (protein phosphatase 1 regulatory inhibitor subunit 2 pseudogene 1)
- PRKCD (protein kinase C delta)
- PTEN (phosphatase and tensin homolog)
- RGS22 (regulator of G protein signaling 22)
- RPGRIP1L (RPGRIP1 like)
- SALL1 (spalt like transcription factor 1)
- SALL3 (spalt like transcription factor 3)
- SPRED1 (sprouty related EVH1 domain containing 1)
- SPRED2 (sprouty related EVH1 domain containing 2)
- SPRED3 (sprouty related EVH1 domain containing 3)
- SPRY1 (sprouty RTK signaling antagonist 1)
- SPRY2 (sprouty RTK signaling antagonist 2)
- SPRY3 (sprouty RTK signaling antagonist 3)
- SPRY4 (sprouty RTK signaling antagonist 4)
- TAX1BP3 (Tax1 binding protein 3)
- USP34 (ubiquitin specific peptidase 34)
- USP47 (ubiquitin specific peptidase 47)
- WWOX (WW domain containing oxidoreductase)

Genes annotated directly: involved in, IBA (37):
- AFAP1 (actin filament associated protein 1)
- CLXN (calaxin)
- DBNDD1 (dysbindin domain containing 1)
- DBNDD2 (dysbindin domain containing 2)
- DTNBP1 (dystrobrevin binding protein 1)
- GRK1 (G protein-coupled receptor kinase 1)
- GRK4 (G protein-coupled receptor kinase 4)
- GRK5 (G protein-coupled receptor kinase 5)
- GRK6 (G protein-coupled receptor kinase 6)
- GRK7 (G protein-coupled receptor kinase 7)
- GUCA1A (guanylate cyclase activator 1A)
- GUCA1B (guanylate cyclase activator 1B)
- GUCA1C (guanylate cyclase activator 1C)
- HPCA (hippocalcin)
- HPCAL1 (hippocalcin like 1)
- HPCAL4 (hippocalcin like 4)
- HSPBAP1 (HSPB1 associated protein 1)
- IGFBP7 (insulin like growth factor binding protein 7)
- IGFBPL1 (insulin like growth factor binding protein like 1)
- JMJD7 (jumonji domain containing 7)
- KAZALD1 (Kazal type serine peptidase inhibitor domain 1)
- KCNIP1 (potassium voltage-gated channel interacting protein 1)
- KCNIP2 (potassium voltage-gated channel interacting protein 2)
- KCNIP3 (potassium voltage-gated channel interacting protein 3)
- KCNIP4 (potassium voltage-gated channel interacting protein 4)
- KDM8 (lysine demethylase 8 (putative))
- NCALD (neurocalcin delta)
- NCOA5 (nuclear receptor coactivator 5)
- NCS1 (neuronal calcium sensor 1)
- PPP6R1 (protein phosphatase 6 regulatory subunit 1)
- PPP6R2 (protein phosphatase 6 regulatory subunit 2)
- PPP6R3 (protein phosphatase 6 regulatory subunit 3)
- RCVRN (recoverin)
- STRN (striatin)
- TYW5 (tRNA-yW synthesizing protein 5)
- VEPH1 (ventricular zone expressed PH domain containing 1)
- VSNL1 (visinin like 1)

Complexes and other annotated entities (1):
- Cyclin K-CDK13 complex: involved in, IDA PMID:26748711

Identifier: GO:0009966
Parent terms: is a regulation of cell communication; is a regulation of signaling; is a regulation of response to stimulus
Regulates: regulates signal transduction
Child terms with annotated genes: regulation of cytokine-mediated signaling pathway (184); signal complex assembly (8); regulation of G protein-coupled receptor signaling pathway (160); regulation of smoothened signaling pathway (83); regulation of Toll signaling pathway (6); regulation of Notch signaling pathway (96); regulation of abscisic acid-activated signaling pathway (1); positive regulation of signal transduction (1584); negative regulation of signal transduction (1390); regulation of signaling receptor activity (44); regulation of platelet-derived growth factor receptor signaling pathway (24); adaptation of signaling pathway (19); regulation of Wnt signaling pathway (323); regulation of vascular endothelial growth factor receptor signaling pathway (32); regulation of brain-derived neurotrophic factor receptor signaling pathway (2); regulation of lipopolysaccharide-mediated signaling pathway (32); regulation of signal transduction by receptor internalization (1); regulation of fibroblast growth factor receptor signaling pathway (29); regulation of insulin-like growth factor receptor signaling pathway (23); regulation of insulin receptor signaling pathway (67); regulation of antigen receptor-mediated signaling pathway (75); regulation of neurotrophin TRK receptor signaling pathway (8); regulation of Fc receptor mediated stimulatory signaling pathway (10); regulation of growth hormone receptor signaling pathway (7); regulation of pattern recognition receptor signaling pathway (219); regulation of transmembrane receptor protein serine/threonine kinase signaling pathway (297); modulation of excitatory postsynaptic potential (49); modulation of inhibitory postsynaptic potential (9); extracellular regulation of signal transduction (2); regulation of glutamate receptor signaling pathway (14); regulation of vascular endothelial growth factor signaling pathway (34); regulation of ERBB signaling pathway (80); regulation of ephrin receptor signaling pathway (2); regulation of Fas signaling pathway (9); regulation of sphingolipid mediated signaling pathway (1); regulation of hepatocyte growth factor receptor signaling pathway (5); regulation of intracellular signal transduction (2025); regulation of glucose mediated signaling pathway (3); regulation of neuronal signal transduction (1); regulation of receptor signaling pathway via STAT (101); regulation of apolipoprotein A-I-mediated signaling pathway (1); regulation of postsynapse to nucleus signaling pathway (2); signal clustering (1); regulation of CD40 signaling pathway (4); regulation of integrin-mediated signaling pathway (23); regulation of apoptotic signaling pathway (316); regulation of semaphorin-plexin signaling pathway (3)
